# DNA polymerase processivity factor activity (GO:0030337)

Organism: Homo sapiens
Source: miEAA, GO Annotations indirect mature

microRNAs (26):
hsa-miR-124-3p hsa-miR-16-1-3p hsa-miR-17-5p hsa-miR-18a-5p hsa-miR-193b-3p hsa-miR-222-5p hsa-miR-24-3p hsa-miR-26b-5p hsa-miR-30a-5p hsa-miR-374c-3p hsa-miR-4642 hsa-miR-4720-5p hsa-miR-4728-3p hsa-miR-4799-3p hsa-miR-5002-5p hsa-miR-542-3p hsa-miR-548u hsa-miR-5580-3p hsa-miR-5580-5p hsa-miR-5588-5p hsa-miR-615-3p hsa-miR-6866-5p hsa-miR-7161-5p hsa-miR-7855-5p hsa-miR-8087
hsa-miR-877-5p
